WAY-354875
Homo sapiens, Probes & Drugs

Targets (11):
- ALDH1A1 (aldehyde dehydrogenase 1 family member A1): biochemical pActivity 4.4
- FFP: biochemical pActivity 4.75
- HPGD (15-hydroxyprostaglandin dehydrogenase): biochemical pActivity 4.4
- HSD17B10 (hydroxysteroid 17-beta dehydrogenase 10): biochemical pActivity 4.5
- KDM4E (lysine demethylase 4E): biochemical pActivity 4.5
- MAPK1 (mitogen-activated protein kinase 1): biochemical pActivity 4.8
- MAPT (microtubule associated protein tau): biochemical pActivity 5.05
- NPSR1 (neuropeptide S receptor 1): biochemical pActivity 5.1
- POLB (DNA polymerase beta): biochemical pActivity 4.35
- TGR: biochemical pActivity 4.3
- TSHR (thyroid stimulating hormone receptor): biochemical pActivity 4.6
